Organism: Mus musculus
Source: Gene Ontology annotations
Aspect: biological process
Evidence codes: IBA biological aspect of ancestor; IDA direct assay; IEA electronic annotation; IMP mutant phenotype; ISO sequence orthology; ISS sequence or structural similarity; TAS traceable author statement

Genes annotated directly (34):
- Eef1a1: involved in, IEA; ISS; IBA
- Eef1a2: acts upstream of or within, IDA PMID:9588196 | involved in, IEA; IBA
- Eef2: acts upstream of or within, IDA PMID:22157746 | involved in, IBA; IEA; ISO
- Eef2k: involved in, TAS PMID:9144159
- Eif5a (eukaryotic translation initiation factor 5A): involved in, IEA; ISS; IBA
- Elp6 (elongator acetyltransferase complex subunit 6): acts upstream of or within, IMP PMID:35698786
- Gcn1 (GCN1 activator of EIF2AK4): acts upstream of or within, ISO
- Gtpbp1 (GTP binding protein 1): involved in, IBA
- Gtpbp2 (GTP binding protein 2): involved in, IBA
- mt-Ta (tRNA alanine, mitochondrial): acts upstream of or within, TAS PMID:7332926
- mt-Tc (tRNA cysteine, mitochondrial): acts upstream of or within, TAS PMID:7332926
- mt-Td (tRNA aspartic acid, mitochondrial): acts upstream of or within, TAS PMID:7332926
- mt-Te (tRNA glutamic acid, mitochondrial): acts upstream of or within, TAS PMID:7332926
- mt-Tf (tRNA phenylalanine, mitochondrial): acts upstream of or within, TAS PMID:7332926
- mt-Tg (tRNA glycine, mitochondrial): acts upstream of or within, TAS PMID:7332926
- mt-Th (tRNA histidine, mitochondrial): acts upstream of or within, TAS PMID:7332926
- mt-Ti (tRNA isoleucine, mitochondrial): acts upstream of or within, TAS PMID:7332926
- mt-Tk (tRNA lysine, mitochondrial): acts upstream of or within, TAS PMID:7332926
- mt-Tl1 (tRNA leucine 1, mitochondrial): acts upstream of or within, TAS PMID:7332926
- mt-Tl2 (tRNA leucine 2, mitochondrial): acts upstream of or within, TAS PMID:7332926
- mt-Tm (tRNA methionine, mitochondrial): acts upstream of or within, TAS PMID:7332926
- mt-Tn (tRNA asparagine, mitochondrial): acts upstream of or within, TAS PMID:7332926
- mt-Tp (tRNA proline, mitochondrial): acts upstream of or within, TAS PMID:7332926
- mt-Tq (tRNA glutamine, mitochondrial): acts upstream of or within, TAS PMID:7332926
- mt-Tr (tRNA arginine, mitochondrial): acts upstream of or within, TAS PMID:7332926
- mt-Ts1 (tRNA serine 1, mitochondrial): acts upstream of or within, TAS PMID:7332926
- mt-Ts2 (tRNA serine 2, mitochondrial): acts upstream of or within, TAS PMID:7332926
- mt-Tt (tRNA threonine, mitochondrial): acts upstream of or within, TAS PMID:7332926
- mt-Tv (tRNA valine, mitochondrial): acts upstream of or within, TAS PMID:7332926
- mt-Tw (tRNA tryptophan, mitochondrial): acts upstream of or within, TAS PMID:7332926
- mt-Ty (tRNA tyrosine, mitochondrial): acts upstream of or within, TAS PMID:7332926
- Rnf14 (ring finger protein 14): acts upstream of or within, ISO
- Rnf25 (ring finger protein 25): acts upstream of or within, ISO
- Tufm: involved in, IEA; ISS; ISO

Genes annotated directly: involved in, IEA (5):
- Gfm1
- Rplp1 (ribosomal protein lateral stalk subunit P1)
- Rplp1rt (ribosomal protein lateral stalk subunit P1, retrotransposed)
- Rplp2 (ribosomal protein lateral stalk subunit P2)
- Tsfm

Genes annotated directly: involved in, IEA; IBA (4):
- Eef1d
- Eef1g
- Eef1b2
- Eif5a2 (eukaryotic translation initiation factor 5A2)

Further genes annotated to more specific terms (41):
Abce1 Ankzf1 Ascc2 Ascc3 Cdk5rap3 Ddrgk1 Eefsec Eif4e2 Elac1 Gigyf2 Hbs1l Klhdc10 Ltn1 Mrpl44 Mrpl58 Mtres1 Mtrfr Nemf Otud3 Pelo Pstk Ptrh1 Rack1 Rchy1 Sars1
Saysd1 Secisbp2 Secisbp2l Sepsecs Skic2 Skic3 Skic8 Tcf25 Trip4 Trnau1ap Trnt1 Ufl1 Ufsp2 Usp10 Usp21 Zfp598

GO term: translational elongation
The successive addition of amino acid residues to a nascent polypeptide chain during protein biosynthesis.
Identifier: GO:0006414
Synonyms: translation elongation
Parent terms: is a macromolecule biosynthetic process; part of translation
Child terms with annotated genes: cytoplasmic translational elongation (38); translational readthrough (7); mitochondrial translational elongation (7)
